Organism: Homo sapiens
Source: Harmonizome dataset GeneRIF Biological Term Annotations
Set type: biological term
Association: gene-biological term associations from literature-supported statements describing functions of genes
Measurement: association by literature curation

Genes (30):
APC, AURKA, AURKB, BCL2, BTRC, BUB1, BUB1B, CDC20, CDH1, CDKN1A, CDKN1B, CHEK1, CHFR, E2F1, ERCC6L, KDM1A, MAD1L1, MAD2L1, MAD2L1BP, MIR28, PRPF4, RB1, RPGRIP1L, SGO2, SMURF2,
TAOK1, TP53, TTK, UBD, VHL

Gene list: mad2
